Organism: Canis lupus familiaris
Source: Gene Ontology annotations
Aspect: cellular component
Evidence codes: IBA biological aspect of ancestor; IEA electronic annotation

Genes annotated directly (1):
- POLRMT: part of, IBA; IEA

GO term: mitochondrial DNA-directed RNA polymerase complex
A DNA-directed RNA polymerase complex located in the mitochondrion. Mitochondrial RNA polymerase is composed of two subunits, a catalytic core, which resembles the enzymes from bacteriophage T7 and T3, and a specificity factor required for promoter recognition, which is similar to members of the eubacterial sigma factor family. In S. cerevisiae, these are encoded by the nuclear genes RPO41 and MTF1 and the specificity factor, required for promoter recognition and initiation, is not present in the elongating form.
Identifier: GO:0034245
Synonyms: mitochondrial RNA polymerase holoenzyme complex
Parent terms: is a DNA-directed RNA polymerase complex; is a mitochondrial protein-containing complex
